Choline metabolism in cancer
Rattus norvegicus, miEAA, KEGG mature

microRNAs (17):
rno-let-7a-5p rno-miR-350 rno-miR-138-5p rno-miR-433-3p rno-miR-93-5p rno-miR-7b rno-miR-34a-5p rno-miR-34a-3p rno-miR-290 rno-miR-19b-3p rno-miR-200a-3p rno-miR-30c-1-3p rno-miR-145-5p rno-miR-7a-5p rno-miR-206-3p rno-miR-124-3p rno-miR-384-5p
